Organism: Drosophila melanogaster
Source: FlyEnrichr library GO Biological Process GeneRIF Predicted zscore
Set type: genes predicted for the term from their co-expression with genes already linked to it

Genes (98):
- 18w (18 wheeler)
- ab (abrupt)
- AGO1 (Argonaute-1)
- Antp (Antennapedia)
- B-H1 (BarH1)
- bab2 (bric a brac 2)
- bowl (brother of odd with entrails limited)
- Cad96Ca (Cadherin 96Ca)
- CadN (Cadherin-N)
- ci (cubitus interruptus)
- Cip4 (Cdc42-interacting protein 4)
- Cirl (Calcium-independent receptor for alpha-latrotoxin)
- Dad (Daughters against dpp)
- dally (division abnormally delayed)
- DCP2 (Decapping protein 2)
- dlg1 (discs large 1)
- Dll (Distal-less)
- dlp (dally-like)
- drl (derailed)
- ds (dachsous)
- dve (defective proventriculus)
- Dys (Dystrophin)
- ec (echinus)
- EcR (Ecdysone receptor)
- ed (echinoid)
- elav (embryonic lethal abnormal vision)
- elB (elbow B)
- emc (extra macrochaetae)
- en (engrailed)
- Eph (Eph receptor tyrosine kinase)
- esn (espinas)
- ewg (erect wing)
- Fas3 (Fasciclin 3)
- fj (four-jointed)
- fng (fringe)
- ft (fat)
- fw (furrowed)
- fz2 (frizzled 2)
- GEFmeso (Guanine nucleotide exchange factor in mesoderm)
- Gfat1 (Glutamine:fructose-6-phosphate aminotransferase 1)
- Gli (Gliotactin)
- grh (grainy head)
- grn (grain)
- gukh (GUK-holder)
- hbs (hibris)
- heph (hephaestus)
- hh (hedgehog)
- hid (head involution defective)
- hth (homothorax)
- Inx2 (Innexin 2)
- Inx3 (Innexin 3)
- jing (jing)
- jvl (javelin-like)
- Khc-73 (Kinesin heavy chain 73)
- kkv (krotzkopf verkehrt)
- knk (knickkopf)
- kug (kugelei)
- mirr (mirror)
- N (Notch)
- Nf1 (Neurofibromin 1)
- nkd (naked cuticle)
- nmo (nemo)
- noc (no ocelli)
- Nrg (Neuroglian)
- Nrx-IV (Neurexin IV)
- numb (numb)
- ogre (optic ganglion reduced)
- pan (pangolin)
- pk (prickle)
- PlexB (Plexin B)
- Psi (P-element somatic inhibitor)
- Ptp10D (Protein tyrosine phosphatase 10D)
- pyd (polychaetoid)
- rg (rugose)
- rn (rotund)
- rols (rolling pebbles)
- salm (spalt major)
- sano (serrano)
- sas (stranded at second)
- sdk (sidekick)
- Sema2b (Semaphorin 2b)
- shg (shotgun)
- sinu (sinuous)
- siz (schizo)
- sli (slit)
- stan (starry night)
- Sxl (Sex lethal)
- Ten-a (Tenascin accessory)
- ths (thisbe)
- tkv (thickveins)
- Toll-7 (Toll-7)
- Tollo (tollo)
- trn (tartan)
- uif (uninflatable)
- vari (varicose)
- vn (vein)
- wg (wingless)
- wnd (wallenda)

Set: plasma membrane organization (GO:0007009)
